Organism: Homo sapiens
Source: Enrichr library ARCHS4 IDG Coexp
Set type: genes whose expression correlates most with the named gene across public RNA-seq samples
Resource: http://amp.pharm.mssm.edu/archs4

Genes (299):
ABLIM2, ABRA, AC007325.4, AC013461.1, ACHE, ACO2, ACTA1, ACTN2, ACTN3, ADPRHL1, ADSS1, AGL, AK1, ALPK3, AMPD1, ANK1, ANKRD2, ANKRD23, APOBEC2, ART3, ASB10, ASB11, ASB12, ASB14, ASB15,
ASB16, ASB2, ASB5, ATP1B4, ATP2A1, ATP2A2, BIN1, BTBD1, C10orf71, CA3, CACNA1S, CACNB1, CACNG1, CACNG6, CALML6, CAND2, CAP2, CAPN3, CASQ1, CASTOR2, CAV3, CCDC69, CFL2, CH17-472G23.4, CIMIP2B,
CKM, CKMT2, CLCN1, CLIC5, CMYA5, COQ10A, COQ8A, CORO6, COX6A2, COX7A1, CPT1B, CRAT, CSRP3, CTDNEP1, CTXN3, CYB5R1, DCAF6, DDIT4L, DEPTOR, DES, DHRS7C, DMPK, DNASE1L1, DUSP13B, DUSP26,
DUSP29, DUSP3, DVL1, DYRK1B, EEF1A2, EHBP1L1, ENDOG, ENO3, ESRRA, FABP3, FBP2, FBXO32, FBXO40, FEM1A, FHL1, FHL3, FHOD1, FITM1, FLNC, FNDC5, FXYD1, FYCO1, GAMT, GMPR, GOT1,
GOT2, GPD1L, GYS1, HHATL, HJV, HOXC10, HRC, HSPB2, HSPB2-C11orf52, HSPB6, HSPB7, HSPB8, IDI2, IGFN1, IL17D, IP6K3, JPH1, JPH2, KBTBD12, KBTBD13, KCNA7, KCNJ11, KCNJ12, KCNS3, KIF1C,
KLHL30, KLHL31, KLHL34, KLHL38, KLHL40, KLHL41, LBX1, LDB3, LDHD, LMCD1, LMOD2, LRRC14B, LRRC2, LRRC20, LRRC30, LRRC38, LRRC39, LSMEM1, MACROD1, MAMSTR, MAPK12, MB, MFN2, MLIP, MSS51,
MUSTN1, MYADML2, MYBPC1, MYBPC2, MYF6, MYH1, MYH2, MYH7, MYL1, MYL11, MYL2, MYL3, MYLK2, MYO18A, MYO18B, MYOM1, MYOM2, MYOM3, MYOT, MYOZ1, MYOZ2, MYOZ3, MYPN, NEB, NEURL1,
NEXN, NFE2L1, NIPSNAP2, NMRK2, NNT, NRAP, NT5C1A, OBSCN, OGDH, OPTN, PACSIN3, PADI2, PDE4DIP, PDK2, PDLIM3, PEBP4, PERM1, PFKFB1, PFKM, PGAM2, PGM1, PGPEP1L, PHKA1, PHKG1, PHYH,
PKIA, PLCD4, PLN, PLPP7, POPDC3, PPDPFL, PPP1R1A, PPP1R27, PPP1R3A, PPP1R3B, PPP1R3C, PPTC7, PRKAA2, PRKACA, PRKAG3, PRKCQ, PROB1, PTP4A3, PYGM, RAD23A, RAPSN, RASA4B, RBM24, RHOBTB1, RNF123,
RORC, RP11-451G4.2, RP11-64B16.2, RP11-766F14.2, RPL3L, RPL7P3, RRAD, RTN2, RYR1, S100A1, SCN1B, SCN4A, SEMA6C, SGCA, SGCD, SGCG, SH3BGR, SHISA4, SIX1, SLC25A12, SLC25A4, SLN, SMCO1, SMPX, SMTNL1,
SMTNL2, SMYD1, SNTA1, SPEG, SPTB, SRL, SRPK3, STAC3, STBD1, STYXL2, SVIL, SYNM, SYNPO, SYNPO2, SYNPO2L, SYPL2, TACC2, TBX15, TCAP, TCEA3, TMEM143, TMEM38A, TMEM52, TMOD4, TNNC1,
TNNC2, TNNI1, TNNI2, TNNT1, TNNT3, TPM2, TRDN, TRIM54, TRIM63, TRIM7, TRIP10, TTN, TXLNB, UCP3, UNC45B, USP13, VGLL2, WI2-1896O14.1, XIRP1, XIRP2, YBX3, YIPF7, ZBTB47, ZNF106

Set: CHRNA10 IDG ionchannel ARCHS4 coexpression
